Organism: Homo sapiens
Source: Enrichr library Rare Diseases AutoRIF Gene Lists
Set type: genes associated with a disease
Resource: https://amp.pharm.mssm.edu/geneshot/

Genes (105):
- ABCB1 (ATP binding cassette subfamily B member 1)
- ABCG2 (ATP binding cassette subfamily G member 2 (JR blood group))
- AHR (aryl hydrocarbon receptor)
- ALK (ALK receptor tyrosine kinase)
- APC (APC regulator of Wnt signaling pathway)
- BAD (BCL2 associated agonist of cell death)
- BAX (BCL2 associated X, apoptosis regulator)
- BCL2 (BCL2 apoptosis regulator)
- BCR (BCR activator of RhoGEF and GTPase)
- BID (BH3 interacting domain death agonist)
- BRCA1 (BRCA1 DNA repair associated)
- BRCA2 (BRCA2 DNA repair associated)
- C3 (complement C3)
- CASP3 (caspase 3)
- CASP8 (caspase 8)
- CCL2 (C-C motif chemokine ligand 2)
- CCL3 (C-C motif chemokine ligand 3)
- CCL4 (C-C motif chemokine ligand 4)
- CCL5 (C-C motif chemokine ligand 5)
- CCN6 (cellular communication network factor 6)
- CCR2 (C-C motif chemokine receptor 2)
- CD14 (CD14 molecule)
- CD163 (CD163 molecule)
- CD24 (CD24 molecule)
- CD34 (CD34 molecule)
- CD4 (CD4 molecule)
- CD44 (CD44 molecule (IN blood group))
- CD68 (CD68 molecule)
- CDKN1A (cyclin dependent kinase inhibitor 1A)
- CDKN1B (cyclin dependent kinase inhibitor 1B)
- CEACAM5 (CEA cell adhesion molecule 5)
- CRP (C-reactive protein)
- CXCL1 (C-X-C motif chemokine ligand 1)
- CXCL12 (C-X-C motif chemokine ligand 12)
- CXCL2 (C-X-C motif chemokine ligand 2)
- CXCL8 (C-X-C motif chemokine ligand 8)
- CXCR4 (C-X-C motif chemokine receptor 4)
- CYP19A1 (cytochrome P450 family 19 subfamily A member 1)
- EFS (embryonal Fyn-associated substrate)
- EGF (epidermal growth factor)
- EGFR (epidermal growth factor receptor)
- EPCAM (epithelial cell adhesion molecule)
- ERBB2 (erb-b2 receptor tyrosine kinase 2)
- FAS (Fas cell surface death receptor)
- FOS (Fos proto-oncogene, AP-1 transcription factor subunit)
- FOXP3 (forkhead box P3)
- GAN (gigaxonin)
- HDC (histidine decarboxylase)
- HGF (hepatocyte growth factor)
- HIF1A (hypoxia inducible factor 1 subunit alpha)
- HMGB1 (high mobility group box 1)
- ICAM1 (intercellular adhesion molecule 1)
- IKBKB (inhibitor of nuclear factor kappa B kinase subunit beta)
- IL10 (interleukin 10)
- IL13 (interleukin 13)
- IL17C (interleukin 17C)
- IL1B (interleukin 1 beta)
- IL4 (interleukin 4)
- IL6 (interleukin 6)
- ITCH (itchy E3 ubiquitin protein ligase)
- JAK2 (Janus kinase 2)
- KIT (KIT proto-oncogene, receptor tyrosine kinase)
- KY (kyphoscoliosis peptidase)
- LOX (lysyl oxidase)
- MAK (male germ cell associated kinase)
- MIF (macrophage migration inhibitory factor)
- MIP (major intrinsic protein of lens fiber)
- MKI67 (marker of proliferation Ki-67)
- MMP2 (matrix metallopeptidase 2)
- MMP9 (matrix metallopeptidase 9)
- MSC (musculin)
- MTOR (mechanistic target of rapamycin kinase)
- MUC1 (mucin 1, cell surface associated)
- MYC (MYC proto-oncogene, bHLH transcription factor)
- MYD88 (MYD88 innate immune signal transduction adaptor)
- NFE2L2 (NFE2 like bZIP transcription factor 2)
- NFKB1 (nuclear factor kappa B subunit 1)
- NODAL (nodal growth differentiation factor)
- NOS2 (nitric oxide synthase 2)
- NPS (neuropeptide S)
- OSCAR (osteoclast associated Ig-like receptor)
- OSM (oncostatin M)
- PCNA (proliferating cell nuclear antigen)
- PGR (progesterone receptor)
- PIP (prolactin induced protein)
- PTEN (phosphatase and tensin homolog)
- PTGS2 (prostaglandin-endoperoxide synthase 2)
- RELA (RELA proto-oncogene, NF-kB subunit)
- REN (renin)
- RHO (rhodopsin)
- RHOA (ras homolog family member A)
- RHOC (ras homolog family member C)
- SHBG (sex hormone binding globulin)
- SLN (sarcolipin)
- SRC (SRC proto-oncogene, non-receptor tyrosine kinase)
- STAT1 (signal transducer and activator of transcription 1)
- STAT3 (signal transducer and activator of transcription 3)
- TERT (telomerase reverse transcriptase)
- TG (thyroglobulin)
- TGFB1 (transforming growth factor beta 1)
- TLR4 (toll like receptor 4)
- TNF (tumor necrosis factor)
- TP53 (tumor protein p53)
- VEGFA (vascular endothelial growth factor A)
- XIAP (X-linked inhibitor of apoptosis)

Gene list: Inflammatory breast cancer
